# regulation of cytoplasmic translational initiation in response to stress

Organism: Saccharomyces cerevisiae S288C
Source: Gene Ontology annotations
Aspect: biological process
Evidence codes: IEA electronic annotation; IMP mutant phenotype

Modulation of the frequency, rate or extent of cytoplasmic translational initiation as a result of a stimulus indicating the organism is under stress. The stress is usually, but not necessarily, exogenous (e.g. temperature, humidity, ionizing radiation).

Genes annotated directly (2):
- GCN1 (Gcn1p): involved in, IMP PMID:24333428
- GCN2 (serine/threonine-protein kinase GCN2): involved in, IMP PMID:24333428; IEA

Identifier: GO:1990611
Parent terms: is a regulation of translational initiation in response to stress; is a regulation of cytoplasmic translational initiation; is a regulation of cytoplasmic translation in response to stress
